Organism: Brugia malayi
Source: WormBase development annotations

Genes expressed at this stage (1):
- Bma-dpy-31 (Uncharacterized protein;Zinc metalloproteinase toh-2 precursor, putative): WBPaper00035463

Life stage: adult Ce
The stage that begins when a C.elegans individual is fully-developed and has reached maturity.
Identifier: WBls:0000041
Parent terms: is a nematode adult; part of postembryonic Ce
